# transmembrane receptor protein tyrosine phosphatase activity

Organism: Bos taurus
Source: Gene Ontology annotations
Aspect: molecular function
Evidence codes: IEA electronic annotation; ISS sequence or structural similarity

Combining with a signal and transmitting the signal from one side of the membrane to the other to initiate a change in cell activity by catalysis of the reaction: protein tyrosine phosphate + H2O = protein tyrosine + phosphate.

Genes annotated directly (3):
- PTPRC (protein tyrosine phosphatase receptor type C): enables, IEA
- PTPRM (protein tyrosine phosphatase receptor type M): enables, ISS; IEA
- PTPRT (protein tyrosine phosphatase receptor type T): enables, IEA

Identifier: GO:0005001
Parent terms: is a protein tyrosine phosphatase activity; is a transmembrane receptor protein phosphatase activity
